# negative regulation of fibrinolysis

Organism: Homo sapiens
Source: Harmonizome dataset GO Biological Process Annotations 2023
Set type: biological process
Association: gene-biological process associations from curated gene annotations
Measurement: association by literature curation

Any process that stops, prevents, or reduces the frequency, rate or extent of fibrinolysis, an ongoing process that solubilizes fibrin, resulting in the removal of small blood clots. (Gene Ontology, GO_0051918)

Genes (12):
APOH F2 NRG1 PLAT PLAU PLG SERPINE1 SERPINF2 THBD THBS1 USF1 VTN

Link: http://amigo.geneontology.org/amigo/term/GO_0051918
